Factor: Q22190 (part 2 of 2)
Species: Caenorhabditis elegans
Database: GTRD 18.06
Method: at least one ChIP-seq meta-cluster of the factor in the promoter, -1000 to +100 bp from the transcription start site

Bound genes, continued:
gpa-12, gpap-1, gpd-2, gpdh-1, grd-3, gst-1, gst-12, gst-13, gst-20, gst-27, gst-38, gst-42, gst-44, gst-5, gst-7, gst-9, gstk-1, gstk-2, gtap-2, gut-2, H01M10.1, H03A11.8, H05C05.1, H06A10.3, H06A10.t1,
H06I04.11, H06I04.12, H06I04.13, H06I04.8, H06I04.9, H09I01.2, H09I01.4, H10E21.1, H14A12.8, H18N23.2, H21P03.7, H21P03.9, H28G03.2, H32C10.97, H36N01.1, H36N01.4, H37A05.6, H40L08.2, H40L08.6, H41C03.1, H41C03.3, hacd-1, hach-1, haf-3, har-1,
hat-1, hcp-6, hda-11, hda-6, hel-1, hex-3, hgap-2, hgo-1, hil-7, hint-3, hir-1, his-24, his-3, his-37, his-4, his-5, his-59, his-6, his-60, his-61, his-62, his-67, his-68, his-72, hlb-1,
hlh-1, hlh-11, hlh-30, hmbx-1, hmg-1.2, hmg-6, hmgr-1, hmgs-1, hmit-1.1, hmit-1.3, hphd-1, hpk-1, hpo-15, hpo-26, hpo-34, hpr-17, hpr-9, hrg-1, hrg-11.2, hrg-2, hrg-3, hrg-5, hrpa-1, hrpk-1, hrpu-1,
hsp-1, hsp-110, hsp-12.6, hsp-16.2, hsp-16.41, hsp-17, hsp-3, hsp-60, hsp-90, hsr-9, hst-2, hst-6, htz-1, hxk-2, hxk-3, hyl-1, hyl-2, icd-1, idhb-1, idhg-1, idhg-2, ifbp-1, ifc-1, ifet-1, iff-2,
ifg-1, ifo-1, ifp-1, ift-43, ift-81, ify-1, ile-2, ilys-5, ima-2, imb-1, imb-3, imp-2, ins-39, intk-1, ints-4, ints-9, inx-13, ipla-3, ipla-6, ipla-7, ippk-1, irg-2, irg-7, isy-1, ivd-1,
ivns-1, jhdm-1, jmjd-1.2, jnk-1, jun-1, K01G5.10, K02A11.10, K02A11.7, K02A4.11, K02A4.3, K02A4.4, K02A4.9, K02A4.t1, K02A6.3, K02B12.11, K02B12.t1, K02B9.6, K02B9.7, K02B9.9, K02C4.2, K02C4.7, K02C4.8, K02D10.4, K02D10.8, K02D7.8,
K02D7.t1, K02E7.6, K02F2.11, K02F2.5, K02F2.8, K02F3.2, K02G10.14, K02G10.9, K03B8.15, K03B8.18, K03B8.t1, K03C7.11, K03C7.14, K03C7.4, K03H9.8, K04B12.2, K04B12.8, K04C2.10, K04C2.11, K04C2.3, K04C2.t1, K04C2.t3, K04F10.1, K04F10.7, K04G7.1,
K05F1.6, K05G3.6, K06A4.13, K06A4.t1, K06A5.10, K07A1.19, K07A1.t1, K07A9.5, K07C5.11, K07C5.13, K07C5.3, K07D4.2, K07E3.4, K07F5.21, K08B12.6, K08B12.7, K08B12.8, K08B5.2, K08B5.4, K08B5.7, K08B5.t1, K08D12.3, K08D8.6, K08D8.8, K08E5.10,
K08E7.11, K08E7.12, K08E7.t1, K08F11.6, K08F8.10, K08F8.8, K08H10.14, K08H10.15, K09A11.t1, K09C4.1, K09D9.1, K09E2.3, K09E9.1, K09E9.5, K09F5.9, K09F6.10, K09F6.13, K09G1.1, K10B4.3, K10D11.2, K10D2.5, K10H10.11, K10H10.14, K11C4.6, K11D12.13,
K11D2.4, K11D5.2, K11E4.1, K11E4.10, K11E4.7, K11E4.9, K11E4.t2, K11E4.t3, K11E4.t6, K11G12.6, K11H12.12, K11H12.13, K11H12.8, K11H12.t1, K11H3.11, K11H3.9, K11H3.t2, K12G11.14, K12G11.8, K12H4.5, kars-1, kat-1, kcc-2, kgb-1, kin-1,
klf-3, klp-11, klp-13, knl-2, knl-3, kola-4, ksr-2, kvs-3, kynu-1, lact-4, larp-1, latd-1, lbp-3, lbp-7, ldp-1, lea-1, lec-1, lec-10, lec-2, lec-4, lec-5, lec-9, lect-2, let-607, let-630,
let-7, let-721, lev-9, lgc-25, lgg-1, lgg-2, lgmn-1, lhpp-1, lido-7, lig-4, lim-9, lin-10, lin-13, lin-14, lin-17, lin-23, lin-28, lin-35, lin-36, lin-39, lin-40, lin-45, lin-49, lin-53, lin-54,
lin-66, lin-9, linc-100, linc-103, linc-107, linc-108, linc-118, linc-125, linc-126, linc-131, linc-133, linc-135, linc-143, linc-149, linc-153, linc-167, linc-22, linc-27, linc-33, linc-43, linc-44, linc-48, linc-50, linc-73, linc-78,
linc-81, linc-84, linc-92, lit-1, LLC1.120, lmd-3, lmp-1, lntl-1, lpd-7, lpd-9, lpr-4, lro-1, lron-10, lron-8, lrpr-1, lsm-6, lst-5, lst-6, lsy-22, ltd-1, lys-2, lys-4, lys-8, M01E5.8, M01E5.t1,
M01H9.3, M02B7.2, M02F4.1, M02F4.t1, M02F4.t2, M03B6.1, M03C11.3, M03F4.6, M04F3.4, M106.3, M106.6, M110.3, M117.11, M117.12, M163.12, M163.13, M163.15, M163.17, M163.19, M28.13, M57.3, M57.t1, M60.4, M79.11, M79.14,
M88.10, maa-1, mab-3, madd-3, madf-6, madf-9, malt-1, mans-1, mans-2, mans-3, maph-1.1, marb-1, mars-1, mask-1, mbf-1, mbk-1, mbk-2, mboa-2, mboa-3, mboa-7, mce-1, mcm-4, mcrs-1, mcu-1, mdf-2,
mdl-1, mdt-1.2, mdt-19, mdt-22, mdt-26, mdt-6, mec-10, meic-1, mekk-3, memb-1, met-1, mex-1, mfsc-1, mfsd-13.1, mfsd-8.1, mgrn-1, mics-1, micu-3, mif-3, mif-4, mig-17, mig-38, mig-5, mir-1831, mir-2,
mir-2214, mir-229, mir-241, mir-243, mir-253, mir-353, mir-354, mir-47, mir-4920, mir-4929, mir-4936, mir-52, mir-53, mir-54, mir-55, mir-5549, mir-5551, mir-5592.1, mir-56, mir-58.1, mir-60, mir-64, mir-65, mir-66, mir-70,
mir-77, mir-79, mir-8186.2, mir-8209, mir-8212, mir-83, mir-84, mir-90, misc-1, mlc-1, mlc-2, mlcd-1, mlk-1, mma-1, mob-2, mob-3, moe-3, mog-4, mogs-1, mom-1, mop-25.1, mppb-1, mpst-3, mpz-5, mrck-1,
mre-11, mrg-1, mrp-2, mrp-3, mrp-5, mrpl-15, mrpl-18, mrpl-23, mrpl-28, mrpl-40, mrpl-49, mrpl-55, mrpr-1, mrps-17, mrps-21, mrps-28, mrps-35, mrps-7, mrt-2, msra-1, mtcu-2, mtm-3, mtm-5, mtx-1, mut-15,
myo-3, myrf-2, nac-1, nac-3, nap-1, nas-29, nasp-2, natc-1, nath-10, ncs-2, ncs-3, ncx-6, ndab-2, ndc-80, ndk-1, ndrr-2, ndub-7, nduc-2, nduf-11, nduf-2.2, nduf-9, ndus-8, nduv-3, ndx-6, nep-22,
nep-25, nep-26, nex-2, nfi-1, nfm-1, nfx-1, nhl-2, nhl-3, nhr-104, nhr-112, nhr-119, nhr-131, nhr-132, nhr-133, nhr-135, nhr-137, nhr-142, nhr-151, nhr-152, nhr-155, nhr-161, nhr-168, nhr-17, nhr-175, nhr-178,
nhr-179, nhr-180, nhr-193, nhr-201, nhr-202, nhr-203, nhr-206, nhr-207, nhr-212, nhr-232, nhr-237, nhr-253, nhr-255, nhr-256, nhr-258, nhr-291, nhr-31, nhr-32, nhr-34, nhr-35, nhr-40, nhr-42, nhr-43, nhr-44, nhr-46,
nhr-47, nhr-49, nhr-50, nhr-55, nhr-56, nhr-57, nhr-58, nhr-66, nhr-68, nhr-69, nhr-74, nhr-79, nhr-8, nhr-80, nhr-85, nhr-87, nhr-94, nhr-97, nhx-1, nhx-4, nhx-5, nipa-1, nipi-3, nkb-3, nlp-27,
nlp-29, nlp-31, nlp-34, nlt-1, nmad-1, nmat-2, noah-1, noca-1, noca-2, nol-56, nol-58, nos-3, nosr-1, npp-18, npp-3, npp-6, npp-7, npp-8, npr-23, nra-2, nra-3, nrde-2, nrsn-1, nse-4, nspa-9,
nspc-17, nspe-5, nspe-8, nspf-1, nssp-87, nstp-10, nte-1, ntl-11, nucb-1, num-1, nurf-1, nxf-1, oac-14, oac-46, oac-54, oatr-1, ogt-1, osgn-1, osm-11, ost-1, osta-3, otub-2, paa-1, pabp-2, paf-2,
pafo-1, pah-1, pak-2, pap-1, paqr-1, par-5, pas-1, pas-4, pat-10, pbrm-1, pbs-1, pbs-3, pcca-1, pck-1, pck-2, pcmd-1, pcn-1, pcp-1, pcp-3, pcrg-1, pcyt-1, PDB1.1, pde-4, pdhk-2, pdi-1,
pdi-3, pdi-6, pdtf-1, pdzd-8, peb-1, pek-1, pept-1, perm-3, pfd-1, pfd-4, pfd-5, pfd-6, pfkb-1.1, pgp-1, pgp-11, pgp-9, pgph-2, pgph-3, pha-4, phdh-1, phf-34, phip-1, phka-1, phm-2, pho-11,
pho-9, pigm-1, piit-1, pinn-1, pir-2, pitp-1, pix-1, pkc-2, pkc-3, pkhm-2, pld-1, plin-1, plp-2, plpp-1.2, plpp-1.3, plrg-1, pmk-2, pmp-4, pmp-5, pms-2, pmt-1, pmt-2, pnk-1, polh-1, popl-1,
ppcd-1, ppk-3, ppm-1.A, ppm-2, pptr-2, pqbp-1.2, pqn-21, pqn-51, pqn-59, pqn-70, pqn-87, pqn-94, praf-3, prcc-1, prel-3, prk-2, prp-19, prp-40, prp-8, psf-1, pssy-1, ptp-4A2, ptr-24, ptr-6, ptrn-1,
pud-3, puf-9, pus-1, pxd-1, pycr-1, pygo-1, pyk-2, pyr-1, R01B10.2, R01B10.7, R01E6.10, R01E6.11, R01E6.16, R01E6.18, R01E6.19, R01H5.2, R01H5.t1, R02D5.16, R02D5.17, R02D5.20, R03E1.5, R03E1.t1, R03E1.t2, R03G8.4, R04B5.5,
R04D3.t2, R04D3.t3, R04E5.9, R04E5.t3, R04F11.2, R04F11.5, R05D7.2, R05G6.5, R05H11.2, R05H11.4, R06C1.10, R06C1.4, R06C1.8, R07E3.4, R07E4.1, R07E4.3, R07E4.5, R07G3.10, R07G3.12, R07G3.16, R08C7.12, R08D7.8, R09E12.9, R102.7, R107.5,
R10E11.10, R11.t1, R11.t2, R11.t3, R11B5.11, R11B5.12, R11B5.3, R11B5.t1, R11B5.t2, R11E3.1, R12C12.13, R12C12.6, R12C12.8, R12E2.13, R12G8.1, R12G8.4, R13.6, R13A5.16, R13A5.7, R13G10.5, R13H4.13, R13H4.2, R151.1, R151.11, R151.12,
R151.14, R160.11, R193.2, R31.7, R53.11, R53.4, R53.9, rab-1, rab-3, rab-5, rab-7, rabr-1, rad-51, ram-2, ran-5, rbc-1, rbd-1, rbf-1, rbg-1, rbg-3, rbm-25, rbr-2, rcor-1, rde-10, rde-2,
rde-4, rde-8, ret-1, rfc-4, rfgp-1, rfp-1, rga-1, rga-8, rgef-1, rheb-1, rib-2, ric-3, rict-1, rmd-2, rme-1, rme-4, rml-1, rncs-1, rnf-121, rnh-2, rnp-6, romo-1, rotr-1, rpa-2, rpac-19,
rpb-11, rpb-3, rpl-11.2, rpl-12, rpl-14, rpl-15, rpl-18A, rpl-21, rpl-22, rpl-23, rpl-23A.2, rpl-24, rpl-28, rpl-29, rpl-3, rpl-32, rpl-35, rpl-35A, rpl-36, rpl-37A, rpl-38, rpl-39, rpl-4, rpl-41.2, rpl-5,
rpl-6, rpl-7A, rpl-9, rpn-11, rpn-2, rpn-3, rpn-5, rpn-6.1, rpoa-12, rpr-1, rps-10, rps-11, rps-12, rps-13, rps-14, rps-15, rps-15A, rps-17, rps-19, rps-20, rps-23, rps-24, rps-25, rps-26, rps-27A,
rps-28, rps-3A, rps-4, rpsa-1, rpt-2, rpy-1, rrf-2, rskn-1, rsl-24D1, rsp-1, rsp-2, rsp-5, rsp-6, rsp-7, rsr-1, rsu-1, rte-1, rtw-6, rund-1, ruvb-2, saeg-1, saeg-2, sams-1, sap-140, sar-1,
sas-4, sas-5, sax-2, sbt-1, scav-6, scc-1, scc-2, scd-1, scl-2, sco-1, scpl-1, scpl-3, scpr-1, scyl-1, sdc-2, sdha-1, sec-15, sec-3, sec-61.G, seip-1, sel-10, selt-1.1, semo-1, serp-1.1, serp-1.2,
set-16, set-21, set-26, set-4, sft-4, sfxn-1.5, sgca-1, shk-1, shpk-1, simr-1, sir-2.1, sir-2.2, ska-1, ska-3, skr-11, skr-19, skr-3, slc-25A37, slc-25A42, slc-36.4, slrp-1, sls-2.1, sls-2.13, sls-2.16, sls-2.17,
sls-2.18, sls-2.2, sls-2.5, sls-2.6, sls-2.7, sls-2.9, sluh-7, sma-1, sma-3, sma-9, smc-5, smcl-1, smd-1, smk-1, smr-1, smrd-1, sms-2, smu-2, smy-3, smy-4, smy-6, snap-1, snb-1, snf-10, snf-11,
snr-3, snr-4, snrp-3, snrp-40.1, snt-4, snu-13, snu-66, snx-17, soc-3, sor-3, spas-1, spat-3, spc-1, spcs-2, spcs-3, spd-5, spds-1, spe-39, spe-46, sph-1, spig-18, spk-1, spn-4, spp-1, spp-10,
spp-14, spp-18, spp-3, spp-5, spp-8, spr-1, spr-2, sptl-2, sptl-3, sqd-1, sqrd-1, sqv-3, srbc-5, srdf-3, srdh-1, sre-1, sre-23, srh-16, srh-17, srh-2, srh-269, srh-76, srh-83, srh-89, sri-19,
sri-5, srj-49, srlf-1, srlf-7, srm-3, srp-7, srpa-68, srpr-1.1, srpr-1.2, srr-4, srsx-34, srv-1, srv-7, srx-89, srz-97, ssup-72, sta-2, stc-1, stdh-4, sti-1, stn-1, str-176, str-39, str-7, sucl-1,
suco-1, suox-1, sup-1, sup-10, sup-17, sup-35, sup-39, sup-5, sup-6, sup-9, supr-1, sur-5, swp-1, sws-1, swsn-3, swsn-6, swsn-7, swt-4, syd-2, syf-2, sym-1, sym-3, sym-4, syx-5, szy-20,
T01B10.10, T01B10.14, T01B10.8, T01B10.9, T01B4.7, T01B4.t1, T01B6.8, T01B6.9, T01B7.5, T01G1.2, T01G1.6, T01G1.7, T01H3.3, T01H3.7, T02E1.9, T03E6.13, T03E6.t1, T03F7.10, T03F7.14, T03F7.15, T03F7.7, T03F7.8, T03G11.12, T03G11.18, T03G6.5,
T03G6.6, T03G6.t1, T04A8.17, T04C10.7, T04C10.8, T04C10.9, T04C12.18, T04C12.22, T04C12.24, T04C12.27, T04C12.29, T04C12.8, T04C4.3, T04F3.1, T04F3.6, T04F8.15, T04F8.2, T04F8.7, T04F8.t1, T05A12.7, T05A6.15, T05H4.16, T06C12.12, T06C12.16, T06D8.11,
T06D8.17, T06E4.16, T06E4.17, T06E8.2, T06E8.3, T06F4.5, T06F4.7, T06H11.17, T06H11.18, T06H11.t2, T07A9.12, T07D3.12, T07E3.4, T07F10.3, T07F10.9, T07F12.1, T07H6.t2, T08A9.15, T08A9.t1, T08B2.13, T08B2.t1, T08B6.64, T08G5.18, T08G5.3, T09A12.1,
T09A12.6, T09A5.16, T09B4.13, T09B4.14, T09B4.16, T09B4.21, T09B4.8, T09B4.t1, T09B4.t2, T09F3.4, T10B10.14, T10B10.t1, T10B10.t2, T10B5.13, T10B5.3, T10B5.4, T10B9.11, T10B9.12, T10C6.15, T10G3.1, T10G3.3, T10H4.16, T10H9.10, T11F1.10, T11F9.24,
T11F9.25, T12G3.2, T12G3.9, T13C5.6, T13F2.2, T13H2.9, T13H5.1, T14B1.1, T14B4.14, T14B4.15, T14B4.17, T14B4.5, T14F9.13, T14F9.16, T14F9.19, T14F9.20, T14F9.t1, T14G11.1, T15B12.t1, T16G1.6, T16G1.7, T18D3.14, T18D3.t1, T18H9.9, T19B4.8,
T19B4.9, T19C3.11, T19C4.11, T19C4.12, T19C4.16, T19C4.t1, T19E7.22, T19E7.26, T19H12.2, T19H5.4, T20D4.11, T20D4.13, T20D4.15, T20F10.2, T21B10.3, T21B4.18, T21B4.19, T21B4.20, T21B4.t1, T21C12.11, T21C12.9, T21G5.7, T22A3.11, T22A3.t1, T22B7.7,
T23E7.2, T23E7.8, T23E7.9, T23F11.10, T23F6.3, T23G11.11, T23G11.12, T24A11.7, T24A11.8, T24B8.12, T24B8.22, T24B8.7, T24D3.2, T24D5.4, T24E12.13, T24H10.11, T24H7.7, T25B6.10, T25B6.t2, T25C12.10, T25C12.8, T25E4.3, T25E4.t1, T26A5.10, T26A8.6,
T26E3.13, T26E3.4, T26G10.1, T26H2.15, T27A3.12, T27A3.9, T27D1.4, T27D12.10, T27D12.8, T27E4.14, T27F2.6, T28A11.16, T28A11.25, T28B11.1, T28B11.14, T28B11.17, T28B11.18, T28B11.22, T28B4.14, T28B4.t1, T28B8.1, T28C12.8, T28D6.10, T28D6.13, T28D6.15,
T28D9.14, T28F4.1, T28F4.4, T28H10.2, taap-1, taf-12, taf-3, taf-4, tag-10, tag-124, tag-18, tag-280, tag-281, tag-294, tag-322, tag-325, tag-340, tag-353, tag-52, tag-65, tag-96, tasp-1, tatn-1, tax-6, tba-2,
tbb-1, tbb-2, tbc-14, tbc-18, tbc-7, tbg-1, tdo-2, tent-5, tex-2, thoc-7, tif-1A, timm-23, tir-1, tlp-1, tmed-10, tmem-107, tmem-135, tns-1, tnt-2, tom-1, tomm-20, top-2, tos-1, tpa-1, tps-2,
tram-1, trap-2, tre-1, trm-2A, trpp-9, try-10, tsp-21, tsr-2, ttc-36, ttc-4, ttc-7, ttll-5, ttr-37, ttr-41, ttr-45, tts-1, ttx-7, tub-2, tufm-2, twf-2, twk-24, twk-25, twk-26, twk-43, txdc-12.1,
txdc-9, txt-13, txt-14, tyr-3, uba-5, ubc-25, ubc-3, ubc-6, ubc-7, ubl-5, ubq-1, ubq-2, ubql-1, ubxn-3, ucr-2.1, ucr-2.2, ufd-2, ufd-3, uggt-1, uggt-2, ugt-11, ugt-12, ugt-13, ugt-20, ugt-26,
ugt-28, ugt-41, ugt-44, ugt-49, ugt-50, ugt-53, ugt-58, ugt-61, ugt-62, ugt-63, ugt-64, ugt-9, unc-105, unc-108, unc-11, unc-112, unc-115, unc-116, unc-14, unc-16, unc-23, unc-25, unc-36, unc-37, unc-40,
unc-42, unc-43, unc-49, unc-73, unc-76, unc-80, unc-85, unc-89, unc-94, unc-98, uncp-18, unk-1, upb-1, usp-14, usp28, uvs-1, vab-10, vab-19, VB0395L.1, vem-1, VF15C11L.1, VF15C11L.2, vgln-1, vha-1, vha-12,
vha-13, vha-15, vha-8, vha-9, vhp-1, vig-1, vnut-1, vpr-1, vps-25, vps-32.1, vps-36, vps-45, vps-51, vps-60, vps-72, vwa-8, W01A11.7, W01A8.2, W01C9.6, W01D2.3, W01D2.7, W01D2.8, W01D2.9, W01G7.4, W01H2.10,
W01H2.11, W01H2.8, W02A2.9, W02B3.3, W02C12.4, W02F12.11, W02F12.4, W02H3.t1, W02H5.11, W02H5.17, W02H5.2, W03C9.5, W03C9.9, W03F8.4, W03G11.t1, W03H9.2, W04C9.4, W04D12.2, W04D2.10, W04D2.11, W04D2.12, W04D2.14, W04D2.4, W04D2.7, W05B2.8,
W05B5.1, W06B11.7, W06B11.8, W06B11.9, W06D4.3, W06H8.10, W06H8.15, W06H8.16, W06H8.5, W06H8.9, W07B8.4, W07E11.1, W07E11.7, W08E12.7, W08G11.6, W09B6.4, W09C5.12, W09D6.10, W09D6.t1, W09D6.t2, W09G10.t1, W09G10.t2, W09G10.t3, wapl-1, WBGene00016275,
WBGene00017915, WBGene00017953, WBGene00021803, WBGene00195249, wbp-4, wdr-23, wdr-46, wdr-5.3, wdr-62, wee-1.3, wht-3, wht-7, wip-1, wrm-1, wrt-3, wshc-2, wts-1, wve-1, wwp-1, xbp-1, xbx-6, xbx-9, xnp-1, xpo-1, xpo-7,
Y104H12A.t1, Y105C5A.1268, Y105C5A.1272, Y106G6C.1, Y106G6E.7, Y106G6H.16, Y110A7A.24, Y111B2A.33, Y119C1B.10, Y119D3B.21, Y11D7A.3, Y14H12A.2, Y14H12A.4, Y15E3A.11, Y15E3A.13, Y15E3A.15, Y15E3A.8, Y17D7B.10, Y17D7B.7, Y17D7C.3, Y17G7B.25, Y17G9B.5, Y18D10A.3, Y18D10A.4, Y22D7AL.10,
Y23H5B.10, Y23H5B.7, Y24D9A.10, Y24D9A.9, Y25C1A.8, Y34B4A.15, Y34B4A.2, Y34B4A.7, Y37A1B.332, Y37A1B.333, Y37A1B.334, Y37A1B.335, Y37A1B.336, Y37A1B.337, Y37A1B.t1, Y37B11A.3, Y37D8A.4, Y37E11C.3, Y37E3.20, Y37E3.29, Y37F4.11, Y37F4.7, Y38A10A.10, Y38A10A.8, Y38C1AA.1,
Y38E10A.22, Y38E10A.24, Y38E10A.28, Y38E10A.t1, Y38F2AR.14, Y39A1A.28, Y39A1A.29, Y39A1A.t1, Y39B6A.43, Y39B6A.5, Y39D8B.5, Y39E4B.6, Y39G10AR.11, Y40C5A.16, Y40C5A.17, Y40C5A.20, Y40C5A.21, Y40C7B.4, Y41C4A.17, Y41C4A.24, Y41D4A.4, Y41D4A.6, Y41D4A.7, Y41D4B.4, Y41E3.459,
Y41G9A.10, Y41G9A.5, Y42G9A.3, Y42H9AR.1, Y42H9AR.4, Y42H9B.9, Y43B11AR.7, Y43E12A.6, Y43F4A.5, Y43F4A.6, Y43F4A.t2, Y43F8B.2, Y43F8C.22, Y43F8C.3, Y44A6C.4, Y45G5AM.11, Y46E12BL.2, Y46E12BR.2, Y46G5A.18, Y46G5A.36, Y47D3A.32, Y48A6C.4, Y48B6A.21, Y48G8AL.19, Y49A10A.2,
Y49E10.36, Y49F6B.8, Y4C6B.3, Y4C6B.t1, Y50E8A.20, Y51A2D.13, Y51A2D.28, Y51F10.7, Y51H4A.939, Y53C12B.1, Y53C12B.7, Y53F4B.39, Y53F4B.47, Y53F4B.48, Y53G8AL.3, Y53G8AM.8, Y54G11A.2, Y54G11A.4, Y54G11A.7, Y55F3AR.2, Y55F3BR.15, Y55F3BR.17, Y55F3BR.19, Y55F3BR.9, Y56A3A.33,
Y57A10A.14, Y57A10A.38, Y57A10A.41, Y57E12AL.1, Y57E12AL.6, Y57G11C.1135, Y57G11C.1136, Y57G11C.1146, Y57G11C.22, Y57G11C.3, Y57G11C.5, Y57G11C.t1, Y58A7A.5, Y59A8B.24, Y59A8B.37, Y59E1B.5, Y59E1B.t2, Y5F2A.3, Y60A3A.21, Y62F5A.12, Y65B4BR.10, Y67A10A.14, Y67D8A.6, Y67D8A.7, Y67D8A.9,
Y67D8C.16, Y69A2AR.41, Y69A2AR.t2, Y69E1A.11, Y69E1A.12, Y69E1A.15, Y69E1A.5, Y69E1A.9, Y69H2.9, Y71F9AL.21, Y71F9AM.7, Y71G12B.13, Y71G12B.37, Y71G12B.44, Y71H2AM.20, Y71H2AM.3, Y71H2B.8, Y73B6BL.282, Y73B6BL.283, Y73B6BL.284, Y73B6BL.29, Y73B6BL.31, Y73B6BL.t1, Y73C8B.3, Y73C8B.9,
Y73F8A.1160, Y73F8A.1162, Y75B12B.11, Y75B12B.12, Y75B8A.28, Y75B8A.41, Y7A9D.62, Y7A9D.63, Y7A9D.65, Y7A9D.t2, Y81G3A.1, Y82E9BR.27, Y82E9BR.3, Y82E9BR.30, Y82E9BR.t1, Y87G2A.1, Y87G2A.18, Y94H6A.3, Y97E10AR.1, Y97E10C.1, yap-1, zak-1, ZC190.11, ZC190.14, ZC21.10,
ZC21.11, ZC21.8, ZC247.2, ZC247.6, ZC250.9, ZC328.3, ZC404.17, ZC410.9, ZC412.12, ZC412.5, ZC412.t1, ZC412.t2, ZC443.3, ZC443.8, ZC449.10, ZC449.t1, ZC455.t1, ZC47.8, ZC477.15, ZC477.3, ZC477.4, ZC504.13, ZC504.7, ZC504.9, ZC506.1,
ZC513.15, ZC513.7, ZC64.5, ZC64.7, zfp-1, zfp-3, zig-7, zip-1, zip-10, zip-11, zip-2, zip-3, zip-4, zip-9, zipt-9, ZK1010.10, ZK1067.10, ZK1067.t1, ZK1127.6, ZK1128.7, ZK1128.9, ZK1248.21, ZK1290.14, ZK1290.22, ZK1290.5,
ZK1307.1, ZK1321.4, ZK1321.5, ZK154.t3, ZK154.t4, ZK154.t5, ZK185.3, ZK20.10, ZK265.10, ZK265.11, ZK285.2, ZK287.12, ZK484.10, ZK484.11, ZK484.6, ZK484.9, ZK507.t1, ZK54.3, ZK546.18, ZK546.20, ZK563.8, ZK563.t1, ZK593.13, ZK593.14, ZK596.2,
ZK6.8, ZK617.11, ZK617.23, ZK622.4, ZK622.8, ZK622.t1, ZK632.4, ZK632.9, ZK637.12, ZK643.9, ZK673.2, ZK678.11, ZK678.t1, ZK688.10, ZK688.5, ZK697.16, ZK742.3, ZK742.8, ZK783.8, ZK783.t1, ZK792.10, ZK809.8, ZK816.3, ZK816.8, ZK816.9,
ZK822.9, ZK822.t1, ZK829.13, ZK829.7, ZK856.11, ZK856.16, ZK856.5, ZK858.6, ZK892.3, ZK896.5, ZK899.10, ZK899.9, ZK899.t1, ZK970.10, ZK994.7, ZK994.t2, ztf-13, ztf-7, zyg-11
